Organism: Homo sapiens
Source: ChEA3 tissue library, heart
Content: genes co-expressed with the factor in samples of this tissue

Co-expressed genes (300):
ADH1B, TGFBR3, TGFBR2, SYNE3, ACVRL1, ABCA6, STEAP2, C7, PDE7B, TIMP4, ALDH1L1, SLFN11, MAOA, SPRY1, CSGALNACT1, PTGER4, SNED1, MYCBP2, SH3D19, DPYSL2, EBF1, PLPP3, DPYD, SAMD8, PLIN4,
CPM, SERPINA3, MAN1A1, VSTM4, FOXO1, ANGPT2, GGT5, STEAP4, SERPINF1, ZBTB20, SCARA5, LSP1, CRYBG1, CDH19, PARP14, ADCY3, GFOD1, CFD, EPHX1, PARP9, AC096921.2, KLHL36, TBXAS1, JADE2, ZHX3,
GLDN, H6PD, GSN, VIT, LAMA2, PURA, IFNGR1, ABHD2, TRPS1, MGP, SLC43A3, RTEL1P1, OAF, PDE12, NXPE3, TNS2, PPP3CC, SPARCL1, CHST1, TACC1, FOXO3, TRIM38, AR, SRPX, MAFB,
CLEC14A, C3, GAS7, MGAT4A, ZBTB16, ZZEF1, SNTB2, ANGPTL2, PLPP1, MTMR10, EPS8, SMARCA2, IL18R1, RBMS3, NPTX2, FP325317.1, RNF13, TXNIP, BICD2, PLIN1, ESYT2, CST3, COPS8, FAM120C, CYP4V2,
PCSK1, STARD13, KANK2, C1R, ATL3, USP31, DIPK2B, BCL2L13, MOCS1, EBF2, MROH2B, CHI3L2, ACACB, MMRN2, VWF, ACER2, MAP3K6, IL6ST, ABLIM3, PTPDC1, DCN, IFI35, PTPRE, ANGPTL1, NFIA,
AHR, VPS13D, SH2B3, CPNE8, CIDEC, EPAS1, ABCA9, THRB, FES, AKR1C2, PRXL2C, ALPK1, FBXO31, SERPING1, ST3GAL1, GBP2, ACSS2, SLC35F6, ZC3H12C, SLC37A2, LONRF2, RPS6KA2, GALNT15, SIK2, PALMD,
SETD7, NAPG, CARD6, PARVB, TEP1, UBE2D4, SH3RF3, PDE2A, COL6A3, HGF, ADGRF5, PTPRG, CDC42EP4, CTSL, SLC8B1, PPFIBP1, CNR1, C1QTNF1, PCDHGA2, TNXB, VCPIP1, SNX18P12, LAMA4, FMO2, AL354822.1,
INMT, ZNF394, COL5A3, ABCA10, FHL5, PCK1, PDGFRB, MRO, LOC100421166, INSR, C2CD2, SIX2, CLEC2B, CYP1B1, SLC27A1, PDE8A, HIPK2, SNX9, XPNPEP2, PDE1A, FITM2, GAS1, ZNF208, CSF1, TC2N,
ERAP1, SLC9A9, PTGFRN, PLA2G4C, FEM1C, RNASEL, F8, NRP1, PLAAT4, GIMAP8, TMOD2, TMEM154, GIMAP6, RHOB, GUCD1, LRRC58, LGALS12, CHI3L1, GK5, OSBPL1A, PDE3A, SOCS5, DGKG, NF2, CALHM2,
DNAJC3, LY75, APOD, LNX1, SAR1B, PEX11A, LGALS3, AOX1, SLC52A3, CEBPD, ACSL1, PAG1, APOL3, TSPAN31, CYGB, SNX19, FBXL3, JAK1, CLMN, GVINP1, OSR2, IGIP, PLA2G5, FAM120A, GPAM,
MOB3C, HADHA, CNRIP1, CLIC5, RP11-709A23.2, PNPO, MX2, IGSF10, NFIB, TMCO4, RGMA, TCP11L2, PLCL1, HLA-E, SORBS1, FCGR2C, KANK1, FARS2, G0S2, ITIH5, IL15RA, KCNA2, ZNF585B, TNS1, MRC1,
EZH1, DIAPH2, KCNS2, BCL2, GLIPR1L2, FAM107A, CLIP4, KCND3, NACC2, CASP4, MEFV, THRSP, ARMH3, MYOM3, PXDNL, EML1, LRRC25, PCDHGA3, NDUFB1, FMO3, OAS2, DUSP1, TRARG1, IFNAR1, HERC1

Transcription factor: PPARG (peroxisome proliferator activated receptor gamma)
